# nucleoside triphosphate biosynthetic process

Organism: Escherichia coli K-12
Source: Gene Ontology annotations
Aspect: biological process
Evidence codes: IBA biological aspect of ancestor

The chemical reactions and pathways resulting in the formation of a nucleoside triphosphate, a compound consisting of a nucleobase linked to a deoxyribose or ribose sugar esterified with triphosphate on the sugar.

Genes annotated directly (1):
- ndk (nucleoside diphosphate kinase): involved in, IBA

Further genes annotated to more specific terms (13):
atpA, atpB, atpC, atpD, atpE, atpF, atpG, atpH, fliI, guaB, pyrG, pyrH, udk

Identifier: GO:0009142
Synonyms: nucleoside triphosphate anabolism; nucleoside triphosphate biosynthesis; nucleoside triphosphate formation; nucleoside triphosphate synthesis
Parent terms: is a biosynthetic process; is a nucleoside triphosphate metabolic process
Child terms with annotated genes: GTP biosynthetic process (2); UTP biosynthetic process (1); CTP biosynthetic process (4); ATP biosynthetic process (9)
